Phenotype: decreased femur weight
Species: Mus musculus
Database: Mouse Genome Informatics, Mammalian Phenotype annotations of single-gene genotypes
Description: less than average weight of the long bone of the thigh (femur)
Identifier: MP:0030826
Synonyms: decreased femoral weight; reduced femoral weight; reduced femur weight
Parent terms: is a decreased femur size

Genes whose perturbation gives this phenotype (2):
- Galc (galactosylceramidase): Galc<twi>/Galc<twi> PMID:20441793
- Fshr (follicle stimulating hormone receptor): Fshr<tm1Saco>/Fshr<tm1Saco> PMID:11089565
